MPO Gene-Phenotype Associations
Organism: Mus musculus (genes given as human orthologs)
Source: Harmonizome
observed phenotypes of transgenic mice collected from mouse phenotyping studies

RB1CC1 (decreased cell mass; reduction in the total physical bulk or volume of a cell compared to the normal state (Mammalian Phenotype Ontology, MP_0003904))
TCOF1 (cup-shaped ears; Laterally protruding ear that lacks antihelical folding (including absence of inferior and superior crura). (Human Phenotype Ontology, HP_0000378))
GPRC5C, PRF1, RAB27A, SLC5A10, STX11 (increased circulating lactate dehydrogenase level; elevated blood level of the tetrameric enzyme that, along with the coenzyme NAD+, catalyzes the interconversion of lactate and pyruvate; measurements of circulating levels are used clinically as a diagnostic indicator of tissue breakdown, some forms of cancer or particular infection types (Mammalian Phenotype Ontology, MP_0011971))
NR0B1 (ectopic sertoli cells; abnormal position of the supporting cells of the seminiferous tubule epithelium that create the blood-testes barrier and enable spermatogenesis (Mammalian Phenotype Ontology, MP_0006428))
CTNNB1, FGF22, FGF7, FGFR2, KIF1A, SYN1 (abnormal synaptic vesicle clustering; any functional anomaly in the process of accumulation of synaptic vesicles at the active zone of presynaptic membranes (Mammalian Phenotype Ontology, MP_0004793))
ARSB, SLC6A4, SMAD6, TGFB2 (heart valve hyperplasia; overdevelopment or increased size, usually due an increased number of cells of the heart valves (Mammalian Phenotype Ontology, MP_0003958))
HGFAC (abnormal intestine regeneration; deviation from the normal ability of the intestine to regenerate healthy tissue following injury or disease (Mammalian Phenotype Ontology, MP_0003380))
CLIC4, DACT2, EPPK1, ILK, PPM1A (abnormal keratinocyte migration; anomaly in the movement of keratinocyes or their precursors to the appropriate location in the body (Mammalian Phenotype Ontology, MP_0012192))
GABRB2, NAGLU, POU3F4, SLC12A2, SLC26A4, TGFB2 (abnormal spiral limbus morphology; any structural anomaly in the border of the spiral lamina, i.e. the thickened periosteum covering the upper plate of the bony spiral lamina of the cochlea (Mammalian Phenotype Ontology, MP_0004287))
CFH, FAS (increased susceptibility to type iii hypersensitivity reaction; greater likelihood of developing tissue injury mediated by immune complexes; generally involves immune complexes formed in the blood via antibodies encountering circulating antigen; Ag-Ab complexes then deposit in tissues (especially blood vessels and glomeruli), induce complement activation, and result in tissue injury (Mammalian Phenotype Ontology, MP_0005615))
DDIT3, DUSP2, IL4R, JMJD6, PRF1, TIPE2 (abnormal macrophage activation involved in immune response; anomaly in the process in which a change in response and behavior of a macrophage results from exposure to a cytokine, chemokine, cellular ligand, or soluble factor, leading to the initiation or perpetuation of an immune response (Mammalian Phenotype Ontology, MP_0011075))
CREBBP, DNMT3B, MSX1, RUNX2, TGFB2 (large anterior fontanelle; Enlargement of the anterior fontanelle with respect to age-dependent norms. (Human Phenotype Ontology, HP_0000260))
C1QTNF5, GUCY2D (abnormal retinal cone cell inner segment morphology; any structural anomaly of the retinal cone cell region which contains the machinery of the cell (mitochondria, golgi, endoplasmic reticulum, etc) and where opsin molecules are assembled and passed to be part of the outer segment region (Mammalian Phenotype Ontology, MP_0008448))
HPX (increased haptoglobin level; increased amount of any of haptoglobin, a protein that binds free hemoglobin (Hb) released from erythrocytes with high affinity and thereby inhibits its oxidative activity (Mammalian Phenotype Ontology, MP_0012665))
FGFR2, HR (epidermis stratum granulosum hyperplasia; overdevelopment or increased size, usually due an increased number of cells, of the layer of flattened cells containing basophilic granules of keratohyalin and lying just above the stratum spinosum (spiny layer) of the epidermis (Mammalian Phenotype Ontology, MP_0009601))
CRTC3, LRP6, MC3R, MOGAT2, PCK1, SERTAD2 (abnormal brown fat cell number; anomaly in the number of fat cells from the thermogenic form of adipose tissue (Mammalian Phenotype Ontology, MP_0009126))
GJB6, HR, PLCD1 (abnormal sebocyte number; any deviation from the normal numbers of the highly specialized, sebum-producing epithelial cells of the sebaceous glands that release their content by rupture of the cell membrane and cellular degradation (Mammalian Phenotype Ontology, MP_0013377))
NTF3, SMAD5 (vascular smooth muscle hypotrophy; decrease in size or thickness of the smooth muscle of the vascular wall (Mammalian Phenotype Ontology, MP_0002976))
CACNA1S, CISD2, COL6A3, DMD, DMPK, MTMR14 (dilated sarcoplasmic reticulum; an expansion in the volume in the endoplasmic reticulum of skeletal and cardiac muscle, i.e. the complex of vesicles, tubules, and cisternae that form a continuous structure around striated myofibrils, with a repetition of structure within each sarcomere (Mammalian Phenotype Ontology, MP_0004089))
MN1, TBX22, ZEB1 (palate bone hypoplasia; reduced size of the maxillary or palatine shelves that comprise the bones of the hard palate, usually due to reduced cell number (Mammalian Phenotype Ontology, MP_0009892))
HIPK2 (decreased tegmentum size; reduced size of the floor of the midbrain which extends from the substantia nigra to the level of the cerebral aqueduct (Mammalian Phenotype Ontology, MP_0006102))
MGAT4B (abnormal circulating prothrombin level; anomaly in the blood level of an inactive plasma serine protease precursor produced in the liver in the presence of vitamin K which is proteolytically cleaved into active thrombin by the action of various components (as thromboplastin) of the coagulation cascade (Mammalian Phenotype Ontology, MP_0012221))
BNC2, TCOF1 (frontal bone hypoplasia; Underdevelopment of the frontal bone. (Human Phenotype Ontology, HP_0005466))
ISL1 (abnormal pancreas mesenchyme morphology; any structural anomaly of the embryonic connective tissue made up of loosely aggregated mesenchymal cells, supported by interlaminar jelly, that gives rise to the developing pancreas (Mammalian Phenotype Ontology, MP_0011265))
ARNT2, OTP, SIM1, TPH2 (abnormal paraventricular hypothalamic nucleus morphology; any structural anomaly of a group of magnocellular neurons located in the periventricular zone of the anterior half of the hypothalamus (Mammalian Phenotype Ontology, MP_0008845))
LLGL2 (abnormal placental labyrinth villi branching morphogenesis; any anomaly in the process in which the branches of the fetal placental villi are generated and organized from the trophoblast-derived epithelium (Mammalian Phenotype Ontology, MP_0011528))
CDK6, DCLRE1C, PRKCH, PTCRA, ZBTB1 (decreased dn4 thymocyte number; reduced number of thymocytes that have the cell surface marker phenotype CD4-negative, CD8-negative, CD44-negative, CD25-negative, and pre-TCR-positive. (Mammalian Phenotype Ontology, MP_0010136))
NF1, NF2 (increased neurofibrosarcoma incidence; greater than the expected number of a highly aggressive malignant neoplasm arising from the fibrous connective tissue surrounding peripheral nerves, in a specific population in a given time period (Mammalian Phenotype Ontology, MP_0002030))
CLOCK, HTT, SHANK3, SLITRK5 (abnormal medium spiny neuron morphology; any structural anomaly of the inhibitory projection neurons located in the striatum that integrate glutamatergic signals arising from the cerebral cortex and thalamus (Mammalian Phenotype Ontology, MP_0008462))
CXCR4, DOCK1, EFNA1, EFNB2, HEY2, NTF3 (thick mitral valve cusps; an increase in the ratio of the mitral valve cusp wall thickness to the atrioventricular septum thickness (Mammalian Phenotype Ontology, MP_0010617))
